Organism: Homo sapiens
Source: Enrichr library Virus-Host PPI P-HIPSTer 2020
Set type: human proteins that interact, or are predicted to interact, with a virus or viral protein
Resource: http://phipster.org/

Genes (19):
- ATM (ATM serine/threonine kinase)
- BRCA1 (BRCA1 DNA repair associated)
- GRB2 (growth factor receptor bound protein 2)
- HDAC1 (histone deacetylase 1)
- PEX1 (peroxisomal biogenesis factor 1)
- PSMC1 (proteasome 26S subunit, ATPase 1)
- PSMC3 (proteasome 26S subunit, ATPase 3)
- SRC (SRC proto-oncogene, non-receptor tyrosine kinase)
- STAT1 (signal transducer and activator of transcription 1)
- STAT3 (signal transducer and activator of transcription 3)
- TAP2 (transporter 2, ATP binding cassette subfamily B member)
- TK1 (thymidine kinase 1)
- VCP (valosin containing protein)
- YWHAB (tyrosine 3-monooxygenase/tryptophan 5-monooxygenase activation protein beta)
- YWHAE (tyrosine 3-monooxygenase/tryptophan 5-monooxygenase activation protein epsilon)
- YWHAG (tyrosine 3-monooxygenase/tryptophan 5-monooxygenase activation protein gamma)
- YWHAH (tyrosine 3-monooxygenase/tryptophan 5-monooxygenase activation protein eta)
- YWHAQ (tyrosine 3-monooxygenase/tryptophan 5-monooxygenase activation protein theta)
- YWHAZ (tyrosine 3-monooxygenase/tryptophan 5-monooxygenase activation protein zeta)

Gene list: Monkeypox virus Zaire-96-I-16 A34L (gene: A34L)
